Organism: Homo sapiens
Source: Probes & Drugs

Targets (4):
- AMPC: biochemical pActivity 5.5
- BLM (BLM RecQ like helicase): biochemical pActivity 8.55
- CHRM1 (cholinergic receptor muscarinic 1): biochemical pActivity 4.6
- NFO: biochemical pActivity 6.5

Compound: SUNIFIRAM
